NLS-dependent protein nuclear import complex
Drosophila melanogaster, Gene Ontology annotations

A dimer consisting of an alpha and a beta-subunit that imports proteins with an NLS into the nucleus through a nuclear pore.

Identifier: GO:0042564
Parent terms: is a nucleocytoplasmic transport complex
Aspect: cellular component
Evidence codes: IBA biological aspect of ancestor; IPI physical interaction; NAS non-traceable author statement

Genes annotated directly (4):
- cdm (cadmus): part of, NAS PMID:17287812; IPI PMID:20122403
- tsu (tsunagi): part of, IPI PMID:20122403
- Ran (Ran): part of, NAS PMID:17287812
- mago (mago nashi): part of, IPI PMID:20122403

Genes annotated directly: part of, IBA (4):
- alphaKap4 (alpha Karyopherin-4)
- Kap-alpha1 (karyopherin alpha1)
- Kap-alpha3 (karyopherin alpha3)
- Pen (Pendulin)
